X-linked recessive hypophosphatemic rickets
Homo sapiens, Alliance of Genome Resources disease annotations

A rickets that has material basis in mutation in the CLCN5 gene on chromosome Xp11.22.

Identifier: DOID:0080353
Parent terms: is a X-linked recessive disease; is a Familial Hypophosphatemic Rickets
Evidence codes: IAGP association of genotype and phenotype

Associated genes (1):
- CLCN5 (Cl-/H+ antiporter 5): implicated, IAGP
